Gene set: PMC9712652-41525 2022 341 MOESM1 ESM.pdf-22-SKI SKI
Species: Homo sapiens
Database: Enrichr library Rummagene transcription factors
Study: PMC9712652
Set type: gene sets mined from supplementary tables of open-access papers
Resource: https://rummagene.com/

Genes (30):
SYTL3 SYNE1 SKIDA1 SUPT20H SPATA13 SLC9A1 SORL1 SPPL2B SLC25A23 SLC16A5 SLIT2 SPEG TANC2 SLC4A11 SOX8 SLC22A5 SNAPC4 SLC4A5 SMIM32 TAS1R2 SPTB SUGP2 TAS1R3 SLC5A9 NHERF1
SYNE3 SRL SRGAP3 SLC39A6 SYNE2
